# hepatocelluar

Organism: Homo sapiens
Source: Harmonizome dataset GeneRIF Biological Term Annotations
Set type: biological term
Association: gene-biological term associations from literature-supported statements describing functions of genes
Measurement: association by literature curation

Genes (8):
AFP PEG10 DNMT1 HLA-DRA ITGB1 LAMA4 TLN1 SPP1
